CEP250
Homo sapiens, miEAA, NPInter mature

microRNAs (13):
- hsa-miR-125a-3p
- hsa-miR-125b-1-3p
- hsa-miR-1289
- hsa-miR-183-3p
- hsa-miR-2052
- hsa-miR-3140-3p
- hsa-miR-3198
- hsa-miR-4319
- hsa-miR-4324
- hsa-miR-513a-3p
- hsa-miR-615-3p
- hsa-miR-670-3p
- hsa-miR-942-5p
